# NONHSAG011674

Organism: Homo sapiens
Source: miEAA, NPInter mature

microRNAs (27):
hsa-miR-103a-2-5p, hsa-miR-130a-3p, hsa-miR-130b-3p, hsa-miR-216a-3p, hsa-miR-218-1-3p, hsa-miR-301a-3p, hsa-miR-301b-3p, hsa-miR-302a-3p, hsa-miR-302b-3p, hsa-miR-302d-3p, hsa-miR-302e, hsa-miR-324-3p, hsa-miR-362-5p, hsa-miR-3666, hsa-miR-3681-3p, hsa-miR-372-3p, hsa-miR-373-3p, hsa-miR-4295, hsa-miR-454-3p, hsa-miR-495-3p, hsa-miR-500b-5p, hsa-miR-520a-5p, hsa-miR-520b-3p, hsa-miR-520c-3p, hsa-miR-520d-5p,
hsa-miR-520e-3p, hsa-miR-5688
